Organism: Homo sapiens
Source: singleCellBase
Tissue: Lung

Markers, PMID 32298651 (7):
- CKS1B (CDC28 protein kinase regulatory subunit 1B)
- CDC20 (cell division cycle 20)
- CKS2 (CDC28 protein kinase regulatory subunit 2)
- CENPA (centromere protein A)
- UBE2C (ubiquitin conjugating enzyme E2 C)
- HMGB2 (high mobility group box 2)
- AURKA (aurora kinase A)

Cell type: G2 or m stage of cell cycle, Lung
Papers: Regenerative Metaplastic Clones in COPD Lung Drive Inflammation and Fibrosis
